microRNA: hsa-miR-421
Species: Homo sapiens
Database: ENCORI (starBase), predicted sites supported by Argonaute CLIP-seq

Targets (1734):
ATP7B, REEP5, ANAPC11, ZBTB10, APMAP, FAM234B, TAX1BP1, PLOD1, TNKS, TNKS2, AQP4, TSC22D3, HECA, ZBTB34, RBM27, CALCRL, CENPU, NFAT5, CCNDBP1, PCDHGB6, ARPIN, CLN6, VOPP1, LARP4B, PPID,
HNRNPAB, CERS6, FYTTD1, PPP1R14C, BICD2, CISD1, TUBA1A, FBXO38, MRPS16, TCF4, CAMK2A, BIRC2, VHL, FCHSD2, HMGB2, TMX3, ZNF714, FAM120A, ROCK1, ZBTB7A, BAHD1, ITPR3, ZNF585A, LRRC36, SLC39A14,
DUSP16, AC244197.3, KCTD12, SYPL1, C19orf47, PRICKLE2, PSMD7, GOSR1, B4GALT1, MRPL30, PDCD7, BCLAF1, DLG1, PWWP3A, PCMTD2, C9orf72, CTCF, RNPC3, IPO9, SETD2, TEX261, NRP2, ZNF286A, NUFIP2, MITF,
WDR37, FMR1, SETX, FOXN3, SNAI2, ATP9A, CCDC14, ZFP36L1, ATP2B1, CHMP4B, BCLAF3, IDS, DENND6A, ATP6V0A2, CLCN3, WRAP73, VDAC3, PAFAH1B1, GSE1, TRIQK, LSM8, AL136295.4, PTP4A1, USP9X, CCSER2,
ATF7IP, SLC1A2, MAGED1, TRAPPC6B, ITCH, TSNAX, NEBL, HDLBP, PCDHGA9, AGPAT5, PRKX, TRPS1, DORIP1, IGF1R, GNG12, SLC35G1, USP33, DCAF7, ZNF264, PAK3, ZBED4, SIGMAR1, PCDHGC3, CHD1L, MPRIP,
VGLL3, ZNF33B, SERTAD2, TRIM8, HMG20A, FOXC1, EPS15, LIN28B, ATP6V0B, IST1, TOGARAM1, LCP1, SOCS5, CMPK1, NUAK1, MAPK14, RAVER1, BUB3, NAB1, NIPAL1, TSEN15, GIT1, ZNF638, ARL1, AFDN,
ELOVL5, RBM14, SLC37A3, DENND3, GAS7, ARL4C, DNM1L, INPP5F, AGO1, RFX7, LUZP1, PCMTD1, HNRNPUL1, RDX, NIBAN1, SLC6A6, SSR1, F11R, AQR, LRP11, TCP11L1, RNF139, SV2A, GAN, FTO,
NT5DC3, EIF4EBP2, UBA2, CIAO1, CCDC174, BPNT2, UBE2D3, VAPA, BCL11B, PCDHA5, B3GAT3, NDOR1, SCARB2, ZNF292, PSMD3, PAIP1, MIGA1, RGS2, TRAF6, KMT2C, MYNN, CCDC88A, AMMECR1L, LYSMD3, RCN2,
MTOR, SPRYD7, PECAM1, SAMD8, PEDS1, EIF4E, PPP3R1, CLDN1, DNAJB14, LIMS1, G3BP2, OSTM1, EDARADD, TMEM68, AGAP1, CHAMP1, SNX1, KIF21A, PSME4, ANKS1B, HDIP1, CNOT11, KPNA5, MCL1, SLC4A4,
MMP3, TNRC6B, SLC30A7, ZNF219, AHCTF1, FAM110B, SCD, PXDN, TBL1XR1, SGO1, BCL7A, CHP1, PLEKHG1, GRK3, PAIP2B, ZIC5, C1R, SLC1A3, YTHDF3, CPS1, ZBTB38, WDR26, GLS, RAB30, STAT5B,
TTL, ECHDC1, MRPL19, PCBP2, C1orf115, CCDC28A, NMD3, NEXN, SLC25A36, MIB1, VPS35, FNBP1L, DDA1, CITED2, GXYLT1, RASSF8, PSPC1, NDUFC2, HNRNPA1, JMJD1C, CXCL2, BMP2, GOLPH3, USP10, TXNRD1,
CD59, RNFT2, SLAIN2, SMARCA2, ENTPD7, AC009879.3, UBA6, MYEF2, C3orf70, NR2F2, CDC42BPA, INTS6, LRRC4, GRWD1, WDR44, CACUL1, HMGCR, SETD5, NADK2, SYAP1, SNRPA1, IHH, NUDCD3, NECAP1, RAB11A,
NAP1L1, NOLC1, ZNF678, SEMA3C, NABP1, AL136295.1, GPATCH2L, EEF1A1, RPL14, PFKFB3, RABGAP1, CHMP1B, SNX30, CYB5B, MALL, PDE3B, ZBTB21, YLPM1, WASF3, UBE3A, LRATD2, PHC2, TXLNG, GJC1, ARPP21,
FAM135A, SDE2, KBTBD8, ERBIN, HSBP1, SMAD2, WDR82, WWP1, DEMA1, SMUG1, CCNT2, EZH1, MGAT4A, PPP2R2C, GNPNAT1, PPP2R5C, UTRN, RFX3, RFK, HOMER1, LYRM2, NDRG1, ARL13B, TMEM130, AHNAK2,
NAA50, HPS1, SP1, EPDR1, SSH1, PDCD6-AHRR, SUPT16H, YOD1, RAD21, ETS1, PDHX, PANK3, MTURN, ISOC1, ITSN1, SUMF1, CPT1A, KATNBL1, CRIM1, RC3H2, ZNF664, TRAPPC8, MIER1, COL4A1, TAOK1,
RCBTB1, CNOT4, NUDT21, PHKB, PDCD10, ATP1B1, KCTD20, CREBRF, CEP350, IPO5, MEF2C, SLC38A2, RPL7A, ADAM10, ZNRF3, CAMSAP2, PTPRJ, MAPK9, OSBPL8, KANK1, CCNT1, RELCH, ACVR2B, WBP1L, PALM2AKAP2,
PANK2, HIPK1, REST, CTDSP2, CXCL10, BAG4, PUDP, EIF4E2, CSNK1A1, PNPLA3, SRI, ARHGAP12, UBE2W, SORBS1, DNAJC30, CHD2, DLC1, IL1B, GOLGA4, MYCN, FAM220A, MYLIP, CBR4, AK2, RIOK1,
PLIN2, KIF3A, FBXL3, TENT4A, TENT4B, MPLKIP, TMEM161B, PDCD4, SEC61A1, GGPS1, LPP, ILF2, CEBPG, RAB11FIP3, INPP5A, CBX5, YWHAB, AMFR, RNMT, AFF4, SCD5, LDAF1, SLC39A9, TVP23B, CYBRD1,
GINS1, DNAJB12, PCDHGB7, SELENOT, SF1, IRS1, ZBTB18, FLRT2, CDK6, CYB561D2, NDUFC1, TIMP3, MECOM, SALL1, CCBE1, FOS, ING1, MTPN, APPBP2, LNPEP, FAM89A, WAPL, ZNF280D, HNRNPK, CEP57,
KAT6A, PCDHGB2, SCHIP1, REV3L, NFIB, CREBZF, UMPS, IQCJ-SCHIP1, IBTK, MORF4L2, CLIC4, CYB561, LRP12, CPEB4, SLC25A22, STK38, SMAD1, PUM2, AC118553.2, PRPF39, PRPF8, GABRB3, PCDHA8, MAZ, SPIN1,
AL121758.1, ZBTB11, LARP6, BLOC1S5-TXNDC5, GPR107, URI1, TMEM97, PYURF, TSN, RASA1, NFIA, MTMR4, HNRNPA0, NIPBL, DNAJC3, CAST, LDOC1, FOXO1, MPP7, RCC2, ANKRD17, TNS1, EME2, TRAPPC2, MKRN1,
CPNE2, PLCB1, SAMTOR, CANX, USP31, PAWR, ZEB1, FOXK2, CCT6A, PAPOLG, SLC23A2, GALNT4, POLR2D, ATAD2, ZMIZ1, KDELR2, PCDHGA6, PHB1, TM9SF1, VMA21, NCK2, FAM199X, ABHD10, ATAD2B, OSBP,
CTXN1, GRIA2, ATXN3, SLC39A10, CPSF6, PAICS, FCRLA, HOXA13, ATP6V1H, PDGFA, NCOA3, PMAIP1, IP6K1, ABCC5, PTEN, CEMIP, NBR1, MIMS2, MTCL1, TNS3, KDM1B, RPS6KA3, HPS3, MPV17, ERCC4,
PPP4R2, PMP2, VCPIP1, CDC25B, SERP1, STX6, TMEM263, ITGB1, PCGF2, VCAN, ZNF134, USP14, HOOK1, FAXC, SECISBP2L, RADX, SRD5A1, DGCR2, FLI1, ZNF488, FRAT2, CHML, CAV2, ARMC1, ENC1,
FZD3, BCL6, HNRNPA2B1, PNMA2, XRN1, C2CD5, PLK4, ERLIN1, TBP, PLPPR4, KLHL31, PTGFRN, SELENOI, EBAG9, DSE, ZNF619, TEAD2, SUZ12, PCDH17, RNF41, PCDHGB4, STYK1, HMGN1, CCT2, DDX21,
CTDSPL2, MINDY2, AP1S2, MYO5A, IKZF2, EGLN1, CNBP, PCDHGA7, PCDHGB5, HS2ST1, ANKRD10, PMP22, TERF2IP, SFXN3, YTHDF1, CAPZA1, HMGN4, MET, CDC42BPB, GAS1, CCL2, SELENOF, ENAH, ERO1A, SYT4,
TSC22D1, ELK4, PIKFYVE, PHTF2, IMPA1, ZMYND11, CORO1C, PDE5A, ADD2, NRN1, ZNF805, GNB4, FAR1, CPEB2, RHOBTB1, MYPN, MRPL4, MEIS2, CEP85L, WSB1, RIGI, FGD4, FOXO3, PRPSAP2, PREPL,
TSR1, SLAIN1, SKIC3, PRKCA, GOT2, NCKAP1, TMEM65, RAF1, NXPE3, TOLLIP, PCDHA4, TSC22D2, CSE1L, PRKAG2, NUP62, ARNT, GPX1, PCDH9, SAP18, RFC1, RUNX1T1, PHLDA1, SMCO4, IDH1, CMTM4,
ZNF212, USP6, GALNT3, GRSF1, PRCC, ZFAND4, EDEM1, PMEPA1, ANAPC13, TLK1, IRF2BP2, PRICKLE1, JAM3, SMIM7, PPP1CB, PDK4, ATP6V1C1, PCYT1A, RBM15B, DPYSL2, SEPTIN11, MEF2D, TOMM70, PNPLA8, DUSP2,
PCDHA10, LRRFIP1, RNF146, ERRFI1, HBS1L, RNF44, HOXA9, NAP1L3, PPP1R2, PYGB, SSH2, SPCS2, MAP9, FUBP1, PRKACB, ALDH1A3, BRD10, PARVA, SOX5, UQCRFS1, EMSY, TXNDC5, MAP3K3, MBNL1, SREK1IP1,
CNR1, NPTN, SLC7A11, GGA3, EXTL3, ITGA11, RUBCN, IL10, GLYR1, NCOA6, CD34, USP12, CADM1, CNOT6, HYCC2, RCOR1, CERS5, MTMR9, PPIL4, FAM174B, MORF4L1, ZNF516, SPRY1, SLC22A15, UBQLN1,
GET1, SUMO3, PROX1, ACSL3, RRP1B, SGPL1, ABL2, DHCR7, NUP58, SDHAF2, RMND5B, WDR17, MYH10, COL12A1, SRP9, TOMM34, VAPB, GATD1, ANXA4, MMS19, SPRED2, SESN3, OXR1, PCDHA2, CRTAP,
VPS41, SLC71A2, HNRNPH3, KIF23, KCNB1, RAPGEF1, TMEM150C, DYRK1A, TADA1, HSP90AB1, VTA1, PTX3, AP1M1, USP6NL, CLDN11, TENT5A, CUL4B, SLC12A2, NADK, ZNF140, FNBP1, XPOT, RPRD1A, UBL3, WSB2,
APLP2, PFKFB2, ZC3H12C, MMADHC, PODXL, MIDN, CAP1, STK38L, HNRNPDL, PCDHGB1, PAPPA, HIF1AN, ATP2B2, BTG3, ST3GAL2, RAB21, MAN1A1, PRUNE1, SLC45A3, ENY2, IL6ST, ZNF621, ATXN2L, KHNYN, PRLR,
TMCC1, UBE2K, ANO7, RIF1, CELSR1, IGF2R, GDAP2, AL353671.1, GADD45A, PTPRB, RAB6B, CCNG2, C5orf22, ZNF718, RREB1, FBXL4, SIAH1, ZNF675, CSNK2A1, MYT1L, RPL13, KDM5B, PPP1R9A, MTM1, MEF2A,
PHF20, RHOT1, ANKRD50, PLOD2, LUC7L2, PRRC1, RNASEL, PCDHGA3, FRMPD4, AL096711.2, ANP32E, MTERF4, NIP7, OPTN, RAB22A, GPAM, CGGBP1, CSGALNACT2, TLNRD1, MYBL1, SCAF11, IDI1, SLC26A2, EI24, CDH8,
CEBPD, CHURC1, SLC4A7, TBK1, NUDT16, NTRK2, PCLAF, FIGN, PARD6B, C21orf91, UBE4A, AARS1, CLDN12, SLC7A2, RNF157, RAB10, CCDC126, GDAP1, ENPP1, MESD, SLC1A4, NEDD4L, KDM2B, SON, TACC1,
GNA13, PDE4D, MAP3K2, CA2, RNF2, SEC63, NPLOC4, HNRNPLL, LMBR1, SLC31A1, COL1A2, CS, ZNF800, LONRF1, BTBD3, PCDHAC2, RNF103, RAPGEF5, UGGT1, PURB, ICMT, HERC1, SLTM, MAEA, PLEKHF2,
BRD1, CNIH1, EIF2AK1, TRIM4, CTIF, POT1, XRCC5, HIPK3, DEDD, ENPP5, PPTC7, MGME1, YPEL5, RAI14, MPZL1, DDX17, RAB3GAP1, SNAP23, PCDHGC5, AMN1, ZDHHC16, SKA2, SYNJ1, MTFR1, KLF7,
QSER1, SLC11A2, PFKL, SPAST, UBE2B, SBNO1, ZCCHC14, CYBB, DIS3, GSPT1, SYN2, VPS26A, MZT1, NCOA7, IRF4, CSNK2A2, CPSF7, CADM2, PPM1A, SRSF10, YAP1, KIAA0408, HMGA2, MOB4, CPSF2,
GPX8, POLQ, CRLF3, MBNL3, RANBP9, CD55, NFE2L2, RIC1, USP7, CHD7, WNK1, TBC1D13, MDFIC, EML4, SNRPN, SYNJ2, PAK2, CDKN1B, TXLNA, ARL5A, CALM1, C1orf52, TSNAX-DISC1, EMP1, LMO7,
RPS6KB1, PCDHGA11, TMEM132A, FRS2, CCDC93, AUTS2, TPPP, HINT3, EPHA2, AL355312.5, PABIR1, FOXP1, CTSF, PERP, ZBTB7B, TPD52L2, SLC9D1, ARMC8, ANK3, CIC, ESM1, LPL, YDJC, ANKRD13C, PCDHA11,
ZNF770, KLHL13, AKIRIN2, ACP1, SUPT7L, PIGA, PCNP, KIAA0930, MGAT5, LIFR, CDC42, GPRC5A, TNFAIP2, SPOPL, KCTD2, PSAT1, ASAP1, AC011511.4, NFYA, ZNF410, PTPN11, SLC35F5, TIMM8A, TAF5, USP37,
METAP1D, DNAJC27, CBX4, MYO10, PI15, DCBLD2, MAN2A1, CLINT1, UNC80, HACE1, UAP1, NOVA1, PDXK, ARMCX2, PPP4R3A, SLC35E2B, SERPINE1, IP6K2, LMNB2, TIMM21, SVIL, TNRC6C, GTF2A1, RTTN, ABRAXAS1,
DPYSL3, AC015813.2, MMD, FLRT3, TRAPPC4, PCDHGA8, PSEN1, MAGEH1, WDR7, SEPTIN9, SSR3, CRIP2, CALD1, NIPSNAP2, AC099850.2, HMOX1, NUP205, ZNF507, GAREM1, ATP6V1G1, TEAD1, WASF1, AC005520.1, PLEKHB2, CBX6,
STMN3, HNRNPU, RIPK4, UPF2, CLCC1, C2orf68, ZNF197, BMPR2, BACH1, MSI2, ETNK1, AKR7A2, RLIM, SIK3, CYTH3, BMAL1, CALM2, LZTFL1, LAMP2, JARID2, PPP2R1B, LPCAT2, CELF1, DUSP18, MAP3K7,
RGMB, MAP4K3, SECISBP2, CNOT6L, TMEM167A, BNIP3L, ITGB5, DR1, UBE2Q2, RSRC1, ID4, ZNF503, HIVEP2, ERBB4, CAVIN2, ITPRID2, MAML2, MFN1, SENP5, SRSF11, AGFG1, PGK1, BTG2, NR2C2, ARRDC3,
CMTM6, ARID4B, HNRNPH2, PRUNE2, TGOLN2, BLOC1S6, PCDHA7, DMXL1, SLC6A15, PGS1, BMI1, FNDC3A, OCIAD1, GLUL, TENT5C, BLTP1, PCDHGA4, WDR77, PGRMC2, TMEM237, NTN4, TUBB2A, FAM169A, PSMD10, PCDHGA10,
HEPACAM, BAZ2A, PLXNA1, TRIM2, LONP2, MTHFD2, N4BP3, CYP51A1, STIM2, SEC16A, TOM1L1, JAK1, NCBP3, PCDHA12, PABPC1, PPM1E, RETREG2, ROBO1, CLN8, ZNF25, OPA1, COBL, ATP5MJ, CRKL, CDH1,
FAM8A1, HDDC2, NSG2, EEF1E1, ASH1L, ATXN7L3B, MICU3, SPIN4, PPA2, RBBP7, ZBTB39, KDR, SLC17A5, MSL2, HS6ST1, SUSD6, TAF8, APC, PTAR1, HMGB3, TNPO1, ANKS1A, PCGF5, CCN2, TMTC3,
AMD1, LDB2, DCAF6, CD46, MAML3, ULK2, ZNF609, DCUN1D3, PNPO, AL135905.2, PTPN5, CSNK1G1, HNRNPH1, WASL, ISY1, TEK, GFPT1, HYOU1, TUBA1B, UBE2G1, AAMP, STXBP3, SP3, ZFX, LIN7C,
ATP6AP2, LSG1, SMAD4, ANOS1, SORBS2, MCFD2, PIM3, PCDHGA2, KLF3, S1PR2, MOB1B, CHKA, PSMD1, KALRN, STC1, UBR3, EFCAB14, CDC42SE2, LSM4, TASOR, COL3A1, ZSCAN25, EIF1AD, RNF152, BNIP3,
DGKD, SGCG, SLC7A1, AP4S1, HNF4A, VEZF1, POM121, GNS, GABRA4, CHEK1, SMC5, ARPP19, NLK, ZNF445, ELAVL2, SKIL, ATP2B4, TBC1D14, TTC3, NRAS, QKI, PISD, SEPTIN8, VXN, TSPAN14,
PCDHGA5, GJA1, EIF1AX, TPM3, ZFHX3, CNOT8, DCK, TMEM128, TRAM2, CCNL2, MMGT1, AHRR, SNTB2, QDPR, CBL, SMG8, DHX15, ATP6V1A, PSME1, SMG1, TSLIG3A, RPS6KC1, RABGAP1L, LPIN2, POLR1B,
KLC1, DCP2, STX16, ELL2, NOTCH2, SPTY2D1, GXYLT2, RFC3, CAMK2N2, RAPGEF2, RAB18, GNAQ, NR1D2, TK1, BCOR, MRPL9, CALU, PCDHA13, PLD1, PHLPP2, GRB2, EIF2S3, LPGAT1, SUCO, KPNA1,
ZNF766, KMT5B, H3-3B, FKBP1A, EPHA4, CASD1, MAPK1IP1L, YTHDF2, PPT1, SS18L1, RORA, SH3GLB1, MYH9, PCNX1, SNRNP48, UTP14C, RTF1, DDX3X, PLEKHG4, TOMM20, EIF4H, TMPO, SERPINB8, LARS2, PRKAA2,
UBE2G2, RMND5A, MRPS23, WAC, KDM2A, PRRC2C, SNRK, CKAP2, PIP4K2C, FBXW11, NGRN, ZFP36L2, BIRC5, SRXN1, SLC38A1, STAM2, PLS3, ZNF548, TIPRL, SLC5A3, HIPK2, CASP3, NECTIN2, BBX, SH3BP4,
ARFIP1, ADAM9, SRSF3, PGR, MAP2K3, RPL36A-HNRNPH2, ARFGEF1, TAGLN2, SAMD1, IKZF1, GABARAPL1, NCOA2, ATMIN, SLC2A3, RIN2, C22orf39, SOX4, SC5D, GSKIP, SERPINE2, FBXL16, CAMK2D, LCLAT1, ACER2, NET1,
RAB14, ZMAT3, PURA, ZNF148, ASAH1, TFRC, POC1B-GALNT4, ELMOD2, PTDSS1, SH3PXD2A, AC091167.2, PDGFB, AP1G1, ZNF652, TP53INP1, PCDHA9, GNL3L, SEPTIN2, PRR13, KCNC4, VPS13C, FBL, RBM6, BCL2L2, SPINDOC,
SENP1, EPS8, PDPK1, RAB2B, FHIP2A, LRRTM4, THBS1, RND3, AHR, ATG2B, RFTN2, ITM2B, BLTP3A, SRSF5, FLVCR1, KPNA4, COX15, EFR3A, PCDHGC4, NAGA, GMNN, PTGR3, PCDHAC1, CASZ1, PLA2G3,
ITPRIPL2, KIF3C, RHOU, EIF2S1, ZFC3H1, XIAP, PAH, MSANTD4, FAM20B, PPIG, KLHL15, ARF6, ZNF24, MEP1A, UBE2O, PICALM, MAFG, PXN, LEMD3, ZNF106, ATP6V1F, ZNF518A, AP1AR, RNF138, PPP2CB,
KIF5C, SAT2, PPM1B, ADAR, ENDOD1, FST, ZFR, DNAJC6, ARL5B, EHD1, POLR2C, ZNF92, PTBP3, CREG2, GATM, HMGB1, AKAP1, TMEM47, KIFAP3, NPAT, PCNX4, TMED10, BCAS3, TBC1D9, NUCKS1,
RNF145, PCDHGA12, IGFBP1, PSAP, TIMP2, CD164, PHC3, NR3C1, KLF12, SIKE1, GANAB, UHMK1, HSPA13, DCTN4, ANTXR1, TRAPPC10, CCDC47, ASB7, PER2, GMEB2, PCDHA1, PCDHGA1, ADM2, EIF2S2, GLE1,
ZNF470, TAF15, CHFR, SACS, MTPAP, SGPP1, ST7, HOOK3, CSTB, METAP2, IQGAP1, STARD3, PPP1CC, MAP3K1, STK4, ZNF680, ARHGAP5, CRK, SFMBT1, PEAK1, SRPRB, GLCCI1, RAB3IP, SLC25A3, GMPS,
NF1, CUL3, MTCH2, PALS1, TP53BP2, RPRD2, TRMT112, PFAS, ATXN1, DIDO1, INKA2, TPRG1L, RAB40B, UFL1, NRP1, NAA60, FOSL2, EDEM3, KLF6, B3GNT2, AZIN1, RUFY2, NEK9, PAPSS2, UBLCP1,
CYRIB, TMED3, KMT2A, WASF2, KHSRP, EGFR, EIF4E3, PCDHA6, RO60, C2orf69, FAM107B, PLK2, CCDC82, GNAI3, GNA12, STRN, SEC61A2, ATOSA, IREB2, COPS8, ALG11, FNIP2, DOCK4, PRKCD, CASP2,
SLC71A1, INSIG2, PAM, BRD8, STAT1, USP32, STOM, HIVEP1, SMC4, HNRNPUL2, SPATS2L, CCDC50, PCDHA3, U2SURP, ZNF697, LIMD1, TMEM245, BRWD1, ZNF721, DCUN1D2, H2AZ2, OSBPL2, STRN3, MTAP, AK9,
C6orf89, CHD9, POM121C, UBXN2B, PNRC2, RSU1, LGI1, PSMD5, PIGY, NPTX1, ONECUT2, PCDHGB3, ATG4A, MEGF10, CDC50A, DEK, PTTG1IP, NFE2L1, DDX3Y, TXNDC15, EEF2K, CCND1, SNRPD2, ZC3H7A, SPTSSB,
TPD52, DYNC1LI2, TGFBRAP1, SRSF1, SLC25A24, NIPA1, PRDM1, GUCY1A2, ARIH2, NONO, SRSF7, OTUD4, SHMT1, NPAS2, ASPH, NRCAM, PTGES3, KIAA1191, LAMP1, PJA2, RBM33, CPNE8, TMEM203, ZNF217, STARD13,
NFIX, EPHA7, PIP5K1A, EHMT1, TNFRSF11B, TMEM164, VMP1, JPH1, GATA3
